Organism: Drosophila melanogaster
Source: Alliance of Genome Resources disease annotations
Evidence codes: IEA electronic annotation

Associated genes (22):
- Spn28Db (Serpin 28Db): implicated via orthology, IEA based on AGT (Hsa)
- Gbeta13F (G protein beta subunit 13F): implicated via orthology, IEA based on GNB2 (Hsa)
- Spn88Ea (Serpin 88Ea): implicated via orthology, IEA based on AGT (Hsa)
- Spn42Dd (Serpin 42Dd): implicated via orthology, IEA based on AGT (Hsa)
- Spn55B (Serpin 55B): implicated via orthology, IEA based on AGT (Hsa)
- Spn43Aa (Serpin 43Aa): implicated via orthology, IEA based on AGT (Hsa)
- Spn28B (Serpin 28B): implicated via orthology, IEA based on AGT (Hsa)
- Spn38F (Serpin 38F): implicated via orthology, IEA based on AGT (Hsa)
- Spn31A (Serpin 31A): implicated via orthology, IEA based on AGT (Hsa)
- Spn28Da (Serpin 28Da): implicated via orthology, IEA based on AGT (Hsa)
- Spn88Eb (Serpin 88Eb): implicated via orthology, IEA based on AGT (Hsa)
- Spn27A (Serpin 27A): implicated via orthology, IEA based on AGT (Hsa)
- Spn53F (Serpin 53F): implicated via orthology, IEA based on AGT (Hsa)
- Ih (I[[h]] channel): implicated via orthology, IEA based on Hcn1 (Mmu), hcn4 (Dre); IEA based on HCN4 (Hsa)
- Ca-alpha1D (Ca[2+]-channel protein alpha[[1]] subunit D): implicated via orthology, IEA based on Cacna1d (Mmu)
- Spn28F (Serpin 28F): implicated via orthology, IEA based on AGT (Hsa)
- Mhc (Myosin heavy chain): implicated via orthology, IEA based on MYH6 (Hsa)
- nec (necrotic): implicated via orthology, IEA based on AGT (Hsa)
- Ank (Ankyrin): implicated via orthology, IEA based on ANK2 (Hsa)
- Ank2 (Ankyrin 2): implicated via orthology, IEA based on ANK2 (Hsa)
- Spn47C (Serpin 47C): implicated via orthology, IEA based on AGT (Hsa)
- para (paralytic): implicated via orthology, IEA based on SCN5A (Hsa), Scn5a (Mmu)

Disease: sick sinus syndrome
A condition caused by dysfunctions related to the SINOATRIAL NODE including impulse generation (CARDIAC SINUS ARREST) and impulse conduction (SINOATRIAL EXIT BLOCK). It is characterized by persistent BRADYCARDIA, chronic ATRIAL FIBRILLATION, and failure to resume sinus rhythm following CARDIOVERSION. This syndrome can be congenital or acquired, particularly after surgical correction for heart defects.
Identifier: DOID:13884
Synonyms: Sick Sinus Node Syndrome; Sinus Node Disease; Sinus Node Diseases; sinus node dysfunction; sinus node infection
Parent terms: is a sinoatrial node disease; is a syndrome; is a Sinus Arrhythmia; is a Heart Block
